Term: neutrophil
Species: Homo sapiens
Database: TISSUES (Jensen lab), knowledge channel; confidence from 1 to 5
Description: A granulocyte that is the chief phagocytic white blood cell of the blood.
Identifier: BTO:0000130
Parent terms: is a granulocyte; is a phagocyte
Aspect: BrendaTissueOBO

Genes annotated directly: confidence 4, UniProtKB-RC (31):
ARHGDIA, AZU1, BLTP1, CD164, CDC42, CTSG, CXCL8, CXCR4, ELANE, GCA, H3BML4_HUMAN, HCAR3, LCN2, MMP8, MMP9, PEAK3, PLBD1, PRTN3, RAC2, S100A12, S100A8, SELPLG, SIRPB1, SMAP2, SNAP23,
STX4, TNFRSF1A, TNFSF13B, TREM1, VNN2, VNN3P
